Structure: tormogen cell
Species: Drosophila melanogaster
Database: Alliance of Genome Resources curated wild-type expression
Description: The eo accessory cell that makes the socket that supports the innervated cuticular sensory structure of an eo-type sensillum.
Identifier: FBbt:00005171
Parent terms: is a eo sensory organ accessory cell

Genes expressed here (15):
- Su(H) (Suppressor of Hairless): (third instar larval stage, in situ reporter) PMID:11136980; (pupal stage P5(ii), in situ reporter) PMID:11136980; 54 more
- Obp83a (Odorant-binding protein 83a): (adult stage, immunohistochemistry) PMID:11754509
- Sox15 (Sox box protein 15): (pupal stage P6, RNA in situ) PMID:19232522; (adult stage, immunohistochemistry) PMID:19232522; 2 more
- bib (big brain): (pupal stage P6, immunohistochemistry) PMID:9367444
- Cyp303a1 (Cytochrome P450 303a1): (pharate adult stage, immunohistochemistry) PMID:15327788
- Obp28a (Odorant-binding protein 28a): (adult stage, immunohistochemistry) PMID:11754509
- tmod (tropomodulin): (embryonic stage 16, RNA in situ) PMID:9550717; (embryonic stage 15, RNA in situ) PMID:9550717; 1 more
- Obp19d (Odorant-binding protein 19d): (adult stage, immunohistochemistry) PMID:11754509
- Dll (Distal-less): (embryonic stage 16, immunohistochemistry) PMID:22307614
- H (Hairless): (pharate adult stage P15, RNA in situ) PMID:1516831; (pharate adult stage P11(i), RNA in situ) PMID:1516831; 13 more
- nrm (neuromusculin): (adult stage, in situ reporter) PMID:1381943
- Obp83b (Odorant-binding protein 83b): (adult stage, immunohistochemistry) PMID:11754509
- sn (singed): (pupal stage, immunohistochemistry) PMID:8163553
- lush (lush): (adult stage, immunohistochemistry) PMID:11754509
- pros (prospero): (pupal stage P7, immunohistochemistry) PMID:12606283
